Lonomia obliqua: curated Gene Ontology annotations
Source: UniProt-GOA
Evidence codes: ISS sequence or structural similarity

zinc ion binding (molecular function, GO:0008270)
- RpS29 (Small ribosomal subunit protein uS14): enables, ISS

cytoplasmic translation (biological process, GO:0002181)
- RpS29: involved in, ISS

defense response to protozoan (biological process, GO:0042832)
- Q5MGQ0 (Putative defense protein 1): involved in, ISS

cytoplasm (cellular component, GO:0005737)
- RpS29: located in, ISS

cytosolic small ribosomal subunit (cellular component, GO:0022627)
- RpS29: part of, ISS

extracellular region (cellular component, GO:0005576)
- Q5MGQ0: located in, ISS

ribosome (cellular component, GO:0005840)
- RpS29: part of, ISS

rough endoplasmic reticulum (cellular component, GO:0005791)
- RpS29: located in, ISS
